Organism: Homo sapiens
Source: Harmonizome dataset HPA Cell Line Gene Expression Profiles
Set type: cell line
Association: gene-cell line associations by differential expression of gene across cell lines
Measurement: gene expression by RNA-seq

High expression (1569):
PATL2, MINDY3, TMEM259, H2BC18, COX18, OTUD5, MGAT2, PPP1R3E, CCNL1, MBD1, NRL, SLC4A5, DNAJB9, VMAC, FBXW7, ATXN2L, ZNF275, CEP128, LRP2BP, MAGEA8, XAB2, ESCO1, SNX32, PPM1L, DUSP28,
H1-10, CCDC180, DNHD1, MSTO1, UCN, MKNK2, IDUA, NOTCH2NLA, PPP1R2, H4C5, B4GALT3, CFLAR, H2AC8, ABHD17A, GGA1, TMEM143, VPS4B, MKRN1, ASB16, AMACR, ZMIZ2, ANKRD24, USP2, NKPD1, UBXN6,
CARF, PPM1M, JSRP1, NFE2L1, POGLUT1, ACTMAP, ELL, PRDM2, UVSSA, KDSR, NDUFS7, BCKDHA, INO80B, CCR10, ERLEC1, BCL2, LRRC69, H3C13, TAFAZZIN, KHNYN, TRIM61, OCLM, MARCHF1, FICD, UBE2Q1,
H2BC26, PPP1R10, BCL2L11, TMEM214, H3C4, GLCCI1, RNF126, CAMK1D, CBX7, NARF, AKAP17A, INHBE, PABIR1, CHD2, FNIP2, CRTC2, SLAMF7, PHF21A, H2AC7, LVRN, MYL5, GABRR2, RHBDD3, CYBC1, AKAP8L,
MLLT6, CLK2, PJVK, IL23A, IFNAR2, H2AC18, FAM53C, MID1IP1, SERP1, GOLM1, STK11, SEL1L, STS, CLCNKA, LONP1, PHF7, BRAF, SLC25A46, SPMIP4, SWT1, LPIN1, H2BC21, H2AC19, RASA2, RNF187,
PAK1, SLC33A1, DUSP5, SPOPL, APBA3, PCSK4, CAMKK2, YPEL5, JOSD1, SIRT6, C19orf25, DENND2C, TSEN15, YJU2B, TMEM232, COL28A1, EHBP1L1, TRIM41, H2BC7, CHST12, FBXL8, STN1, H2BC8, NARS1, PKD1L1,
SBNO2, ZNF585A, ZBTB21, TBX6, BTAF1, MYCL, RELCH, DNAJC27, WDR6, UQCR11, HERPUD1, FSD2, CCDC163, EML2, H1-2, PAQR6, SUPT7L, TMEM94, TMEM140, H3C8, PRR5, MBD2, ATXN1, LYSMD3, BECN1,
CFAP410, GOLGA6D, LARP1B, FAM50A, RASGRP3, DND1, VEGFB, KLF13, AP3D1, C21orf140, TLE3, CAPN14, PIM2, SSR4, ANKRA2, BTN2A2, DUS3L, TUBA3C, SMDT1, DALRD3, PPOX, NCOA2, SNX29, CLDND1, SLC14A2,
CIRBP, GPR155, GTF2F1, FHIT, DHPS, TUBG2, CXXC1, GOLGA6C, CABLES1, ZBTB17, TOR3A, TP53INP1, NKIRAS1, KLHL24, SIRT3, HECTD4, OAS1, BET1L, CCDC134, ERN1, NAMPT, ATOSA, PGGHG, MGAT1, INTS11,
CFAP53, TEX22, CASP8, EDEM3, CCDC159, ASB2, PDK1, ANTKMT, HEY2, HEXD, MAP3K10, HIVEP1, FLT3LG, FAM117A, PIH1D1, LMNTD2, TRAPPC6A, MAP2K2, CFAP47, MAP2K7, SCPEP1, SLC9B1, RGS1, UBE2J1, TERF2IP,
OST4, KANK3, FBXO48, CACTIN, KLHDC4, MTCP1, IFT80, SECISBP2, PDCD4, ZNF672, COL24A1, TMX4, IRF9, CIMAP1B, TXNDC11, CPEB4, IGFLR1, FECH, RDH12, USP19, ZNF812P, HYDIN, ZDHHC18, TMEM175, ST6GAL1,
TIMM10B, CYLD, SYCE2, BCL9, MEI1, LCORL, GAA, TPGS1, CLPTM1L, STX11, SIAH2, GOLGA6B, YIPF4, STAT4, PDLIM3, STARD6, RNF103, PAN2, LGMN, HSF4, USP21, LIME1, SCRN2, CDNF, MAPKAPK2,
CPEB3, ATRAID, GCDH, ESR2, EIF2A, GCC1, ZC3H6, SCYL3, PREB, AHSA2P, RNASE10, ENTPD1, ZNRF2, SLX1B, VWA7, ACRBP, CCR2, XYLT2, DCAF8, METTL25B, EFNA3, XRN1, ZNF652, CHAC1, DCC,
PRDM15, RING1, CFAP54, SPARCL1, PEX16, DTNB, SH3BGR, GEM, FAM47E-STBD1, TEC, GON4L, BORCS6, JUND, RIOK3, ATP11B, KCNJ9, WEE2, JUNB, SPCS3, MST1, SELENOT, MR1, SEC11C, C20orf202, SKOR1,
GNAT2, CNOT6L, ALKBH7, NEB, NEURL2, PNRC1, MEF2D, IRF2BP2, MEF2B, PLXNC1, MTR, CDK9, MICOS13, BEST1, BTN3A2, PRX, SH2B1, NFIL3, ZNF460, GPR108, RABAC1, CFTR, GUCA1B, DENND4B, TUSC2,
RMC1, ANKRD37, GIPR, SELENOH, INPP4A, SAP30, NR4A2, H2BC4, GDF9, TTN, MTRR, YIPF2, COX20, PLEKHJ1, RNF19A, FBXL12, DCDC1, PNPLA2, ITIH4, SAXO4, EYA2, SYVN1, GBP5, TIGD4, FSIP2,
ZNF397, SCNN1D, OLAH, MXD3, FEM1A, SNX13, GAB1, MAN1A1, ATP5IF1, DIPK1A, CUL9, REXO1, WARS1, TIMM29, PRDM1, DERL3, RNF4, GMPR2, BHLHA15, TMEM39A, FAM227B, CCDC34, SHFL, JCHAIN, EIF3G,
H2BC11, GOLGB1, GPX4, PAOX, ARHGAP45, ALDOC, EIF2AK3, NR4A3, HAGHL, UBE2G2, FAM229A, EMD, UBA5, ZNF490, PCTP, KICS2, PRR5-ARHGAP8, TSPAN33, NFKB2, LYSMD1, ZNF653, TMED4, ETFDH, FCMR, DEMA1,
TEX19, INSR, TNIP1, TRIM52, EML2-AS1, CD28, XPOT, CEP19, MIA3, IL2RB, VPS54, HIPK2, MARCHF8, RWDD2B, ARX, RUBCN, PCED1A, C18orf32, USP38, WNT10A, FAABTP, H3C15, KLHL3, DNAAF1, WDR83,
CBLN3, NTN5, CFAP43, WHAMM, GTPBP1, CYP2U1, RBM12B-AS1, MRPL53, HELB, USP48, SLC25A4, ENOSF1, CYTH1, VPS26C, KDELR1, ZFP36, KDM4B, DNAAF2, NOAZFP, CALCRL, FAM114A2, TMEM129, C22orf46P, NLRP11, SLX1A,
HLCS, GAK, SESN2, H4C16, SMTNL1, ZNF212, SEC24A, H3C14, USE1, DUSP22, APH1A, ODAPH, WASHC3, POLR3GL, CATSPERH, FAM47E, SYTL3, TBC1D15, ZNF276, GRIN3B, RCAN2, POLR3C, SCAMP3, ANKRD20A1, BCL3,
LZTFL1, STAT2, RORA, SKIC2, CCDC88C, NOD2, VAMP4, RHEBL1, THAP5, ABHD14A-ACY1, SLC35D1, RDH16, PHYKPL, PEX12, ABHD18, STAT1, H4C15, SLC2A5, THEMIS2, NIT1, KCTD19, TYMP, MAGEA1, ZNF580, ABCD2,
SLC2A11, TMEM184C, ZNF540, CALCOCO1, AP5Z1, VPS51, BTN3A1, ZSCAN30, ASIC3, FBXL9P, SELL, UNC5CL, PARM1, CASP3, USF2, PDIA6, GOLGA8S, PPAN, CALHM1, RETREG2, ZNF396, SELPLG, CAPS, CREBRF, SLC23A1,
PABPC4, PBXIP1, SMC1B, UFSP2, TTC17, IQSEC3, NFKBIB, CARINH, SCGB2B2, NLRP6, SLC9A9, CRYZL1, CCDC28A, SLC25A34, TRMT2A, LIMD1, C7orf57, ZNF513, SLC23A3, POPDC2, KLF2, CLPP, IFI27L1, GATM, ORAI3,
OSBPL7, H4C14, HAPSTR1, CCDC78, RAB37, ZNF775, APBB3, LDLRAP1, TRAF3IP3, NPIPB9, HLA-DQA1, CD2BP2, NUDT6, KCTD18, SLC16A8, VPS37B, H2BC5, SELENOS, SOAT2, LRRC39, TRIM69, FAM174A, SSR2, ETFBKMT, ABHD1,
ZNF200, KLC4, FAAH2, EPB41L2, SLC60A1, ZBTB38, LTB4R2, RNMT, SPAG8, IGFALS, SRPK2, GADD45A, RNF157, STIMATE-MUSTN1, IRF7, FAM3A, DNAJB13, POU2F2, MYNN, MMP23B, QPCTL, MADCAM1, TLR7, RSPH14, PRCC,
ARFGAP3, MALSU1, A1BG, CNIH3, PMVK, RHBDL1, ESRRB, FASTK, RASL10A, PCOLCE2, ZNF233, CLEC18C, CDKN1B, MRPL34, KHDC4, NHLH1, MIF4GD, GALM, NLRP1, MARS1, WFIKKN1, DDIT3, H2AC20, CCR7, HOPX,
CTU1, TUT7, ANKRD20A4P, ZNF550, CLEC18A, C9orf40, TYK2, CELF6, GPR157, SNX25, WDR24, RETREG3, BTG2, BAK1, IFNAR1, INHBC, GYG1, SPATA32, MPV17, MAP3K2, RAVER1, YJU2, TSLIG1, TOX2, PDIK1L,
GLI4, U2AF1L4, FILIP1, HSPA6, MED16, SLC25A19, TSC2, TUBA3D, EFCAB13, MBD6, PEX5L, CCDC174, MOGS, EID2B, XPC, SNRK, SHMT2, ARMCX3, HSD17B8, OAS2, H2BC14, UBQLN4, POTEF, VN1R1, BACH1,
MCM3AP, CCSER2, KRT5, P2RY11, SPCS1, PPFIA4, ABHD8, ADM5, VMA12, KCNJ10, NRTN, POU2AF1, PHACTR1, ZNF24, CTAGE1, TTC21A, SLC6A9, RRAGD, CYP19A1, BHLHE40, COA1, AFTPH, SOCS3, TNK2, NAMPTP1,
NICN1, PLA2G6, HSDL1, SLFN12L, GOLGA6L4, PIGP, GPR160, SP2, SPSB3, VAMP7, DEDD, PEX1, SUN2, ATP8B3, S1PR2, FAM133A, IFNLR1, RWDD2A, IGSF11, MAN1C1, FAHD2A, FAM209B, ANKMY1, CPNE5, ABCF3,
CCND1, MTHFD2, MCL1, GAMT, IGF1, ETV3L, CEP68, MALT1, TXNDC5, ZNF557, HAPLN2, TMEM41A, HERPUD2, EIF1, H2AC11, SLC1A4, P2RY4, TCP11L2, IPMK, GSDMB, RHCE, GBP4, POLRMT, EZH1, MAPK8IP3,
ANKRD20A3P, MFSD8, TMEM154, RBM15, PFKL, DCAF4, ZBTB25, MARCKS, GBE1, CD226, PLAAT2, IRF4, IRF1, POLM, HESX1, HBS1L, CHST2, GOLGA6A, CYTIP, H3C10, HOMEZ, CYP2D6, MIB2, TIFA, ARID5A,
TP63, ZNF688, IDS, ZNF791, PEX39, TMEM192, ANGPTL6, SYNGR3, STX5, CCDC69, TRIM39, RAP2C, RALGPS2, H4C9, TRIB1, RAB33B, RNF13, TUBGCP6, SEC61A1, ARID3B, RNASEH1, SGSH, MYCBPAP, BANK1, CELF4,
ZBTB45, PIAS4, SNX17, ACACB, ZNF227, TMEM50B, DMGDH, PRUNE1, CHMP2A, FBRS, DPF2, SAMD9L, HIVEP2, ACBD4, ADM2, MAGEC1, GLI1, PLAAT4, MCEE, TRIM68, ELF2, ALDH8A1, EIF5, IFI35, GFER,
STIM1, ZNF317, DNAJC4, CTNNA3, PSMB10, SPATC1L, CARS1, ICAM5, NPAS3, KCNE1, WHRN, HEPACAM2, TRAM1, LRRC47, IL24, ZRSR2P1, DNASE1L1, MSTN, PDCD7, COPA, UBAP1L, ADPRH, SCCPDH, ATP2A1, NCALD,
RBM33, TCEANC2, RGS2, SELENOK, TCF3, ALDH1L2, PHTF1, SPAG4, KLK14, DHDH, DYM, ANKRD20A2P, RFX5, SLC71A1, ATF3, WDR91, KCNE2, CCDC102B, CCDC110, ME2, USP16, TMCO1, KIF21B, COXFA4L2, MAP2K5,
ZBTB43, HOMER3, THAP6, ACY1, SMIM19, MRPL10, TMED2, SMOC1, IRF3, COL4A3, WDR7, ST6GALNAC4, MC1R, PLEKHD1, ODAD1, NUDT22, CTH, DNASE1L2, EML6, NEMP2, PRKRIP1, DCDC2B, ANKRD16, EHD3, CCDC97,
GPT2, ADAR, DMWD, TIGD3, YJEFN3, NUGGC, HSPA13, LNP1, MYADML2, APBA1, SYNE1, RBKS, MDP1, CFHR3, C17orf58, EML3, CCDC91, MB21D2, LAMA2, ZNF331, RIPOR2, FLYWCH1, ZNF700, EPCIP-AS1, FAS,
ZNF382, CIITA, ZNF563, PFN4, ZFYVE28, TCAP, GCNT7, TIMM44, LOC399716, TNFSF13B, RAP1A, KCNN3, CDK5RAP3, LMTK3, CCDC117, BNIPL, PPP1R1C, TRAPPC10, ACTR1B, ROR2, CEND1, RELB, C20orf144, TEPSIN, SS18,
GCM1, CC2D2B, AOC2, GBP2, TRADD, SLC26A7, BHLHE41, GARIN2, MAP3K5, THBS4, ZNF747, TRABD, H1-4, CAPN10, NIPSNAP3B, AMPD2, ZNF79, VPS4A, YY1AP1, RNF185, MUS81, AMY1A, CDV3, SGSM3, ZNF786,
EP400P1, CLYBL, PRKAG1, RINT1, PI4K2B, CCDC154, WDR97, ELAC1, MYPOP, ANKZF1, ZNF839, LMF1, CLIC5, NMRK1, TXLNA, TAF4B, WDTC1, GATD3, PIDD1, ORAI2, UMODL1, GNG7, TUT1, SRRM5, GLDN,
ARNT, TMEM184B, RASA4, C1orf21, OSBPL6, RAPGEF4, SH2D1A, C4A, C4B, ERC2, ARL8A, H3C2, DNAH17, CMC4, KMT2E, FBXW8, FOSB, ZNF461, ZNF446, CCM2, DRC5, HSPB7, SP140, EDNRB, TIGD2,
RCCD1, HES7, INKA2, STARD5, TMEM178A, FOXN3, DNAJB11, TAS1R3, ATP6AP1, EBAG9, PIGX, MZB1, MARCHF9, C11orf96, SZT2, CUL7, MAST1, SPC24, SMYD3, PIGN, MAP4K1, OXCT2, CINP, HSPA9, H4C8,
SLC47A1, BAP1, CLVS1, PAGE2B, CLEC7A, MYH7B, HLA-E, LILRB4, COG1, PPP1R15B, BOD1L1, TTLL3, PGBD4, NPRL2, CFAP70, NCDN, IQSEC1, TENT5C, TOLLIP, RGS16, KIAA1328, PDK2, TXNL1, SNTB1, IL16,
TMUB1, ALDH1L1, ZSWIM8, ZFYVE1, TBL2, ZMYM5, UBALD2, ARFGEF2, F8A3, XBP1, SV2B, SETD7, ARFIP1, ATP13A4, TMEM208, KLF11, ANKRD33B, AFF1, DERL1, CCNDBP1, ZNF800, EXOC8, SNX18, IL10RB, NDUFV1-DT,
HPCAL4, TAB1, WDR45, ARHGAP30, AANAT, SLC4A1AP, TMEM161B, POU6F1, PLSCR1, DHX36, SDF2L1, ORMDL3, BRICD5, ARHGEF2, RAB33A, STARD9, ERCC4, ABCA5, CSNK1G2, TPRG1, PRR14, F8A2, ACBD3, H2AC25, SLC2A8,
USP30, LRRIQ3, CLEC18B, IQCB1, ZFAND4, BMP8A, CAPN12, RNF32, SF3A2, ASNS, ISCU, RRM2, ATP8B2, IL21R, FAAP20, MGAT3, IK, SLC25A45, PALS2, TMEM134, IER3IP1, BIRC3, FKBP6, LRRC28, PKHD1,
ZNF787, NPIPB8, RAB43, TVP23A, PLEKHA4, CHIT1, GPRIN3, MAGEB2, PI15, ARHGEF25, KCNH4, PCK2, RHD, ZMAT1, CDH4, OGFOD2, ETF1, MPI, MSR1, CALN1, SOS2, CRELD2, TBR1, ATXN1L, OCEL1,
PPP1R16B, C2orf42, H1-3, SH2B2, S100PBP, CRY2, AVL9, INTS6L, WNT16, MLC1, SLC9A5, RASSF6, TENT4A, RRAD, HLA-DQB1, OGT, NAGLU, YPEL3, HVCN1, CYREN, P2RX7, CHRNB4, VOPP1, KLHL32, NRAS,
PIP5K1B, ARID4B, CLK3, GOLPH3, CCDC50, GTPBP2, SENP2, KMT2B, HDHD2, ATP13A1, PCGF5, MSL2, FRG1BP, CYTH2, PNMA5, NMNAT3, COL4A4, YPEL4, PEX2, USF1, ZNF527, ZNF546, FUZ, TLE6, TSSK3,
MYDGF, ALOX5, CACNA1E, DEPTOR, RASD1, ARFIP2, FGR, PURB, SAFB, DYNC1I1, GARS1, COX17, C4orf36, PLEKHH3, CD180, CYFIP2, BMP8B, PGRMC2, TMEM128, HINT2, ZNF865, TNFRSF17, RNF113A, HBP1, AOC3,
SLC44A1, RYBP, INSIG2, MX1, MAGEA4, CASTOR3P, ATXN7, CHRM3, EIF4E3, RABGAP1L, ATP6AP1L, TMPRSS6, DCST2, CLK1, PRMT9, RSAD1, HLA-C, ESR1, NIBAN1, TREX2, HSD11B1L, NDST2, DPP8, ATE1, PKD2L2,
ZNF266, YPEL1, OSBP, NDNF, RAB39B, YKT6, ERO1B, DDX17, RPS6KB1, ACKR4, WBP1L, TIPARP, WIPF1, SNX30, CCDC85A, IGIP, NGLY1, VPS9D1, SLC5A3, ADD3, C6orf120, ZGLP1, APC2, ZFC3H1, TCAF2,
FOS, ANKDD1A, PHF1, SPATA20, GPBP1, RNF170, TSSK4, ATP5F1D, HLF, RAG1, LILRB5, TRAM1L1, SSX4B, KASH5, UBE2QL1, BMF, TMPRSS9, PRSS27, H6PD, POFUT2, LIN37, RELA, IFT20, NUFIP2, ELK1,
PPP1R9B, ARIH2OS, PRR22, LY9, CCR9, HDGFL2, LENG8, ZBTB32, DMBT1, SLCO1A2, STRBP, MECP2, NELFE, ELMOD2, TKFC, SSR3, ADORA2A, ABCA13, C1QTNF12, CHODL, CCR1, RBM42, ZFP69B, SCNN1B, ZNF793,
ZNF155, IL27RA, KLF10, PTPN23, RHOT2, ZNF529, LAX1, ZNF774, AARS1, ARID3A, DNAJC3, ENDOU, SYNGR4, CDH17, CLASRP, PPIAL4D, DYNLT2, SLC6A16, PDE6D, KLHL2, SLC30A4, CDKN1A, LEAP2, TSLP, DNAJB7,
ITGAL, MTF1, FSTL5, GATAD2B, FZR1, CACNA1F, PIWIL2, ATOX1, SLC26A10P, RPL3L, NR4A1, CYP2C8, EVI5L, APOL2, PPARGC1A, COL20A1, FCSK, PRR34, THAP7, RHOQ, ICAM1, DGKQ, FAM169A, RHBDF2, C8orf44,
TRPT1, REC8, NT5M, LTF, SENP5, PLEKHS1, CASP10, TLCD3B, TRAPPC8, VPS16, GOLGA8IP, PLAGL2, PIEZO2, CCL4L1, MYO15A, BSDC1, ANKRD53, HLA-DRB1, MAGEA2B, PHLDB3, PPP1R35, IKBKG, PARP3, ZBTB6, HECW1,
ZNF419, IKZF3, CD86, CORIN, DORIP1, B3GAT3, CCL4L2, GNPTG, ZNF862, MYO1H, MICB, JAK3, HYCC1, CD38, PPP4R3B, ARSA, MFSD11, CDK11A, TARBP1, CCL3, PMFBP1, DNASE2, PIP5KL1, ASPDH, APOL3,
CCT6B, SRPRB, RFPL3S, PPP1R3G, TRANK1, DSG3, POLL, SAFB2, ZNF235, PBX2, TK2, CCDC39, HDAC7, MANF, XKR9, RAB29, EYS, NAXE, L3MBTL1, WBP2, CCDC146, TSPOAP1, SLC25A20, UBXN4, JMY,
RPS6KL1, SART1, HPS4, TMEM79, PHC3, AKAP13, PTCH2, UBQLNL, TMEM231, MAGEA2, TAX1BP1, LYSMD4, AMT, SSX4, DGKB, HLA-B, STX16, VPS39, ARHGEF18, ZNF571, ENGASE, VCX3A, INSIG1, HAX1, MAGEA9B,
SLC35F1, NR1D1, RHBDD1, ISG20, TMCC3, RUFY3, HLA-DRB5, ZNF875, LDHD, SLC34A2, RAB30, TRIM50, PUDP, MIR1199, ZNF554, ZMYND12, SAPCD1, H2BC9, COL11A2

Low expression (1174):
ZNF605, WWOX, USP6NL, PROCR, KRT10, ZXDB, ZXDA, IPO7, DISP2, FOXO3, SAYSD1, NCS1, ELL3, CD68, KRT10-AS1, FAIM, RNF144B, TMOD2, MED21, LRCH1, NBPF3, RPA1, GEMIN4, FKBP1A, TIMM21,
ZSWIM7, CDCA2, PRKCE, ABL1, SMU1, NUDT15, RIGI, FKBP1C, PJA1, GTF3C4, PSMA3, AP5M1, BCR, SERPINB1, COQ3, DDX31, TUBB4B, WASF1, YWHAB, RTRAF, GNAQ, MED27, WDR5, UQCRFS1, PDLIM2,
CSE1L, TRAF3IP2, TUBA1C, RAP1GAP2, HAT1, DCTN6, GTF2F2, KCTD9, PAFAH1B2, MELK, WDHD1, PDSS1, GMFB, PRDM10, SEPTIN9, LDAF1, MASTL, CORO1B, RAB11A, RYK, C11orf58, COPB1, CDK19, ZW10, ASAP2,
GTF3C5, AKAP11, GSTCD, THOC3, ADGRE5, TXNDC9, EED, MPDU1, FERRY3, KTN1, RPL7A, EIF4G2, CNIH1, TNFSF13, TMEM11, WWC2, DLGAP5, CLTA, TONSL, ESD, SSNA1, PTK2, ZFR, SEC16A, EFNB1,
ATP13A2, EI24, TNFRSF1A, RPE, HMBS, QSER1, SMS, MTIF3, DNAJA1, NCOR1, MRPS35, MYC, AMD1, ITGAE, VAV2, RTN4IP1, NELFB, EGLN2, MTRES1, ITFG2, AJUBA, PSMD14, PICALM, XPO7, QRSL1,
NCBP3, GNB2, NLN, SRP9, CDC6, PHF6, NSMAF, POMP, PRRC2B, SLC45A3, EXOSC3, AUNIP, ABR, CMAS, GPX2, PSMD1, ACAT1, TMEM126B, XXYLT1, ABI1, WBP4, C1QBP, EIF4A1, RABL6, FAM53B,
GALNT18, GLIS3, KCNRG, UST, LACC1, ARAP3, PCDHB14, STARD8, LCLAT1, CENPI, INTS7, RECQL, KPTN, ST3GAL4, KIF5B, MACROH2A1, DLG5, DYNLL1, RFC3, FBXL4, NIF3L1, JPT2, EGFL8, ZNF143, PBK,
CBL, USP47, SLC38A6, ITM2C, TMEM141, KIAA0586, RUSC1, UBE4A, TPRN, PPP2R1B, DCTPP1, CENPS, PRIM2, TANC2, PACSIN2, FOXM1, MRM3, EIF5AL1, ACOT7, CFAP184, PPT2, CCDC122, MSH2, CDCA4, TOMM5,
PMPCA, FJX1, NDUFA9, CLPB, ARL6IP1, GTF2H1, MAP4K4, SAAL1, PANX1, FAM187A, RAD52, ELAC2, KBTBD6, NDC1, EPHB4, EXOSC2, UBAP1, MMS22L, DHX33, TUSC3, EIF5A, PDLIM7, APLP2, SNX3, MYL12B,
VCL, UBAC1, QTGAL, RIMKLB, TULP3, SIK2, ZNF596, ADGRE2, PUM3, NUP88, TMEM126A, PPFIBP1, RHNO1, CCT5, TFRC, GSR, ARPC4, COQ2, LRP11, SLC12A9, ARPC1A, DDX10, BAZ1A, DHRS7B, GNA11,
SOCS6, TLE5, ARHGAP22, DEK, GNG2, TNFRSF10D, MMP17, PARD3B, ZNF488, GAD1, PHEX, IGF2BP3, TSC22D1, NUDT7, SLC16A9, ULBP3, CABYR, USP44, ERAL1, BMPR1A, ZMYM1, PRR19, AK9, TUBA1B, ERI1,
WDSUB1, UEVLD, MAPK8, GPR107, SORD, FAR1, B4GALT2, PDRG1, ZNF675, RABIF, CTNNB1, ZFYVE16, POP7, PPP2R5E, TICRR, RALGDS, ASCC3, PFDN1, ATG5, PCBD1, TTC8, FUBP3, ZNF629, ELP3, STRAP,
TMEM181, NUP107, PSMA7, PRC1, CUL2, RCN1, HSD17B4, PRDX1, FAM43A, BANP, SUCLA2, SPTLC2, GLRX5, B4GALT1, GATA2, AP1S1, INTS9, MNAT1, BRD7, ZCCHC2, UBE4B, PRPF8, ACOT2, USP54, MAGOHB,
PFDN4, MRPS31, MICU2, CHORDC1, TMEM203, CRK, VGLL4, ALDH1B1, ATG7, IPO11, INIP, LPP, CDCA7, RP2, MIPEP, SC5D, LYSMD2, TPM2, STIP1, MPHOSPH6, ZNF639, XPO4, UMPS, TRIO, WRN,
ABCC4, ZNF565, NUDCD1, RBFOX2, HPS5, TTK, ACLY, DYNC1I2, TUBA1A, PSMB5, ERLIN1, MTMR9, VCP, TMEM250, UBBP4, WEE1, IWS1, PRMT3, RPL26, GRHPR, CWF19L2, GNG10, HSPH1, BMPR2, TOMM34,
PLCXD1, DBR1, POFUT3, MRPL11, RNF141, SBF2, MYL6, ARL15, FANCG, TIMM22, PRPF40A, SLC2A1, POLR3K, DLAT, TRMT5, CKMT1A, CKMT1B, HOXA5, WNT9A, DZIP1L, OLFM2, SLC15A3, FOXD1, PCDHB16, PXDC1,
KCND3, ZNF724, KLB, P2RX5-TAX1BP3, NDUFB6, MRPL46, NAA16, CTTNBP2NL, RDX, KIF16B, PDSS2, THRAP3, ENTR1, TSNARE1, CNOT7, CUEDC1, PSMC6, RPS2, COG6, TRAF2, SLIRP, TPX2, ZCCHC7, RGS10, RLIM,
CCT6A, AAGAB, INPP5A, LRRFIP1, TXNDC17, SLC39A10, PRKX, RRAGA, ANKFY1, CC2D2A, MRPL1, PDCL3, TM7SF3, C1orf174, ATF7, NPAT, LIAT1, HAUS6, RAC1, DYNC2H1, TTF1, MRE11, STAU1, KIF3C, FAM27B,
ACTR10, SKP1, HYAL3, AFAP1, GLCE, ASIC1, RNF130, ETS2, SLC19A1, PLPP6, RNF26, ROCK2, YWHAH, YWHAG, NUP85, GSTO1, CCDC6, NUP205, ARID5B, EBPL, LEPROTL1, SOCS4, PRKCA, PHLPP1, ESCO2,
ARMCX5, SCML2, UBQLN2, BEGAIN, RAD54B, BUD13, FIG4, UBB, EEF1AKMT1, ZMYND19, MAP4K2, SACK1D, TOP1, CTNNBL1, PGRMC1, ALCAM, PREP, CUL5, EDF1, LIMK1, CAMSAP1, SUGT1, DBN1, ZNF449, WDFY2,
RPEL1, HSF1, TBC1D30, HSPA4, RPAP3, PPP2R2A, STK39, CYB5D1, PINX1, SBSPON, REXO4, MAP3K20, SLC66A2, GLOD4, VSIG10, CCNB1, MRTO4, MRPL51, CDC42BPA, MED17, WDR77, SH3BP5, RTN1, HOXA3, SAMD5,
MDGA1, ZNF83, EFHD1, SPATA6, KCNK5, CTF1, TFAP2C, ERFE, GPER1, TMEM45B, FIBCD1, SH3RF2, TRPV6, NINJ2, TMT1B, CCNJL, COBL, NYAP1, TLR3, PINLYP, LMTK1, TMOD4, ITPKB, ZNF254, ZNF205,
CZIB, YBX3, NCKAP5L, INTS13, ZBTB14, CAPN1, NDUFS4, SERAC1, CHST3, TSC1, ZNF268, PFAS, C9orf163, HSBP1L1, TMEM237, KIF24, ARRDC4, KITLG, PLCB2, KPNA6, ATP11C, CDK2AP1, ATP6AP2, INTS10, TEAD4,
FAM133B, ATXN7L1, COTL1, PRORP, ADIPOR2, KDM1B, TMEM63A, CAND1, RCBTB2, MRPL19, MFHAS1, CENPBD1P, WRAP53, DERA, STOML2, PRRT1, YWHAE, DPP3, YARS2, CCDC77, RECQL4, PDCL, ACTB, NUP160, MRPS30,
CENPW, LGALS3BP, MTRF1, ZRANB3, SZRD1, DNM1L, ZMYM4, CEP57, MATR3, KIF9, DUSP14, NAA30, AEBP2, GNB4, GNPNAT1, GNRH1, ARRB1, CDKL1, DDX20, PDIA3, DLST, ANLN, OBI1, NOL11, TNFRSF21,
ZBED11, POLD3, SEMA4C, TRAF4, BRCA2, TMSB10, ANAPC7, FLNB, RAD51AP1, DDX47, ZNF658, ARL13B, TBC1D9, UBE2V1, ACYP1, NSMF, CHEK1, SENP3, LUZP1, PEDS1, ATP5MG, DAB2IP, GPALPP1, CAPZB, METRNL,
ARL2, ITGA2, ZWILCH, NUFIP1, KIF20B, ELP4, PRMT2, TIPIN, VPS26A, S100A11, ZFHX3, RPGR, ETNK1, TGFBRAP1, CWC15, PTPRJ, KPNA3, IRS2, CATSPER2, TKT, ZNF555, TFAP2A, AFDN, MLF2, ZNF114,
PCDHGA8, HOXD8, AQP6, GRIN1, ACOX2, C3orf70, IRX3, FXYD3, SLC44A3, LONRF2, CNN1, EFNA2, SIRPB1, EDA, ANGPT2, SMPDL3A, WSCD1, TLR4, HACD1, PROX1, MYZAP, BEND7, GIPC2, ELFN1, SFT2D2,
PPP2CB, ALDH3B1, EMG1, LRP4, AGPAT5, MED22, HNRNPH2, CASZ1, NUP93, ZNF638, KIF18B, CNIH4, EHMT1, PSMA4, RBFA, DCUN1D5, METTL16, RAP1GDS1, CAPG, DLEU1, B4GALT5, TSKU, ZMAT2, ANKRD18A, DIDO1,
PTS, RILP, MORF4L2, IFT88, SLC29A2, G3BP1, TSPAN9, CDK4, BRIX1, ZNF487, COPS3, NPDC1, ALDH7A1, RPL26L1, CLN8, SETX, USP33, LARS2, MORF4L1, ERCC8, SUV39H2, BRCA1, FASTKD2, EXOSC10, TNNT1,
NSA2, NFIC, OLA1, PAXX, BMS1, GPN3, MAPKAPK3, RARS1, ACTN4, ZC3H13, CSTF1, VPS37C, ARHGAP44, PDZD11, CDK2, PTGFRN, GPRIN1, MRPL48, HBEGF, KIAA0753, MGST1, SYDE2, TLN2, SAMD15, CEP250,
MCFD2, SMARCA1, SPG21, ATRX, RNF216, ADNP, MRPS27, SKI, CCND3, DHX15, SLC38A12, FRMD4B, WDFY3, FUS, SNX33, PTGES3, SAPCD2, CASP4, PPIP5K1, NLE1, ACTL6A, SUMO2, METTL8, SPRY2, TCEAL9,
ENC1, UBAP2, PVR, SRC, C9orf78, UBA1, METAP2, HILPDA, CD99, SYNJ2, SMG1, ARHGAP35, RCC1, ODF2L, FEZ2, APAF1, ACOT9, GAS6, GTF2H2, DDAH1, DENND4C, PSRC1, PRDX6, CYP4V2, LRP6,
TAX1BP3, JPT1, GRAMD1A, UBTD2, SLC25A43, FMN1, FARSB, STAM, PIEZO1, HOXA13, CNRIP1, HOXA2, HOXA1, AADAT, PPP1R14C, EVA1C, ECM2, CDC50B, ARMCX1, SLC8A2, SLC67A1-AS, MYRIP, SNAI2, DTNA, SNX7,
CHGB, PAX9, ZNF808, CCDC68, ULBP2, ZNF860, RNF182, HOXC13, PRKAA2, CNOT6, ARHGAP39, EIF4H, MCRIP1, FARS2, CYFIP1, FOXRED2, PIGU, SLC52A2, MUSTN1, FAM234A, WBP11, IQGAP3, LEO1, VPS29, FAM86B2,
EPHB2, VGF, FAM151B, KIFBP, PITPNM2, RAB14, PHACTR2, TBC1D9B, SVIL, LIF, PPP1R16A, KIF14, SNRPD3, MTMR2, NDOR1, FBXO34, RPF2, METAP1, JAM3, ARL3, GTF2H5, BLTP2, SLC2A3, PPIH, KIF18A,
STK38L, COMMD10, DHRS7, RBM4B, IFT22, DHCR24, GEMIN5, TEX261, ACTG1, TTC9, SUPT20H, CCNYL1, KSR1, PSMD5, VPS33B, ABCD3, TMEM260, BANF1, RPS6, EXOSC8, EPS15L1, B4GALNT3, PEF1, LZIC, TTC39C,
ATP6V1B2, NBPF1, LCTL, BRD3, TRIP13, PLEC, C2CD5, PRMT6, FGFR1OP2, ELOVL1, TRAPPC4, IDH1, C1GALT1C1, ILK, LY6E, AIFM1, TGIF1, ATP9A, GINS1, JRKL, FOXP4, BTBD9, PRMT7, PMAIP1, ORC1,
GINS4, NEK6, RNF145, HASPIN, GAS2L1, TTL, PEX5, CDKL5, GCHFR, GPD1L, AGRN, RBBP5, FUNDC1, HSPA8, MPHOSPH8, GALNS, DAGLB, DLD, NCBP1, OLFML2B, FKBP4, SLC4A11, NUAK1, STIL, YWHAQ,
ZNF789, AP2B1, CENPQ, ZNF462, SPIN1, RAB15, GLRX3, UNC5C, LYPD1, HOXA7, HOXA6, GLRB, SNCG, IL1A, ABHD12B, KCNN1, SORCS2, ACE, GLTPD2, CHRM5, DNAH5, ATOH8, FAXC, LGI4, HAS2,
ANKRD29, STYK1, EGF, PNPLA3, LRRN4CL, FBXO22, RAB1B, GOLT1B, PPP1R14B, STYX, TAMM41, RANGAP1, TAF7, EIF5B, NCAPD3, SPACDR, ZNF16, RAB20, DYNLT1, BOP1, IPO9, RTL10, RPL23, CHD3, NUP214,
VANGL1, CCNY, MRPL37, WARS2, PNKD, MTPAP, SRFBP1, CEP164, PLAA, XRCC4, ZNF57, TRIP6, CD83, AARS2, NBEAL1, EFTUD2, TIMM9, MAP1A, PAQR7, CASKIN2, CSTF2, TNKS, ANKHD1-EIF4EBP3, TMEM41B, HERC6,
LMNB1, MIX23, CHMP3, CAMK2G, GPC1, NPIPA8, KMT2A, CAMK2N1, B3GALT6, BRK1, C11ORF48, SF3B3, CETN2, CHM, ADNP2, ABCA2, ALG11, APTX, MARVELD1, ADGRB2, CIP2A, TTC19, METTL1, RRAS2, KDM4A,
NPAS2, EXTL3, FOSL1, C19orf48P, ZDHHC14, YAP1, AHSA1, POLR1E, CARMIL1, MCM4, MTFP1, PLXNA1, PALM2AKAP2, PUM1, SYCP2, DNAJC7, CCAR2, PUS7, TBC1D4, KCNIP4, DNAAF9, ZNF566, USP22, NMRAL1, VPS50,
RUVBL1, IQCK, ATAD2, PLCB3, CLUH, PWWP2B, RC3H2, STAT6, HIKESHI, ZNF618, NFRKB, MSRA, SNRNP48, NAPRT, CUL4B, RREB1, GCSH, USP5, TP53BP1, GGCX, MYL12A, PHLDB1, MMUT, ERI3, RBPMS,
SWAP70, MGAT5, USB1, EIF6, FTH1, OTULINL, SESTD1, SAV1, AGPAT2, GRAMD4, BIRC2, ARRDC2, GPR39, HOXA11, TEX29, ZBTB7C, PCSK9, ALOXE3, INHA, CCN3, SYPL2, CEACAM19, ZNF311, IL18R1, ABCA4,
SHISA2, ESPN, ARSJ, GFAP, FAM131B, PDIA2, HLX, P2RY1, FAM27D1, ZIC5, SH3TC2, GATA6, REP15, DUSP9, EFNB3, CACNG4, FAM110C, DGKH, DENND5A, ZNF100, ZNF10, IFITM3, MTCH1, LAMB1

Set: u266
Human multiple myeloma cell line; established from the peripheral blood of a 53-year-old man with IgE-secreting myeloma (refractory, terminal) in 1968. (BRENDA Tissue and Enzyme Source Ontology, BTO_0001594)
